inositol-4,5-bisphosphate 5-phosphatase activity
Mus musculus, Gene Ontology annotations

Catalysis of the reaction: 1D-myo-inositol 4,5-bisphosphate + H2O = 1D-myo-inositol 4-phosphate + phosphate.

Identifier: GO:0030487
Parent terms: is a inositol bisphosphate phosphatase activity
Aspect: molecular function
Evidence codes: ISO sequence orthology

Genes annotated directly (1):
- Inpp5d (inositol polyphosphate-5-phosphatase D): enables, ISO
